Organism: Homo sapiens
Source: ChEA3 tissue library, breast
Content: genes co-expressed with the factor in samples of this tissue

Co-expressed genes (300):
CUL5, ARHGEF12, CEP57, HIPK3, ZFP91, ACAP2, TBL1XR1, MKLN1, RHOT1, USP34, PHF3, TBCEL, TTC17, PTAR1, ZNF106, DYNC2H1, LRP6, UBE3A, APPL1, QSER1, CTDSPL2, TRIM44, TRPS1, UHMK1, WAPL,
USP24, GABPA, ZNF644, STRN, SUZ12, MFN1, NF1, GNB4, SNX19, PIK3C2A, ZMYM4, EHF, SMCHD1, BLTP3B, UTRN, SHLD2, LTN1, FXR1, FAM76B, ATP13A3, PIK3CA, ARFGEF1, ANKRD13C, POGLUT3, RPS6KC1,
DLG1, CD2AP, BICRAL, MIB1, TASOR, RABEP1, APAF1, RBBP9, FAM8A1, ETNK1, PJA2, ZBTB41, NFRKB, BLTP1, IPMK, CRYBG3, VPS26B, BRWD3, PKN2, JMJD1C, KIAA1143, TTC3, HNRNPU, BKGD, TAOK1,
MRE11, ICE1, CEP192, VPS13C, ZNF451, RAVER2, AHNAK, ASH1L, PTGER3, APLP2, DYRK1A, NIPBL, FKTN, CEP350, ATL3, SNX13, PGR, MED13L, WDR26, INO80D, ATF6, RO60, ARHGAP5, SMARCAD1, GTF2A1,
SLC39A9, NCAPD3, PPP1CC, YAP1, MAP3K1, VPS13D, CTNND1, OPA1, ZFX, AQR, WDR35, KLHL24, GXYLT1, IPO8, ZNF202, PRLR, CAPRIN1, NDC1, XRN1, DMXL1, PIBF1, ZNF507, CCSAP, LPGAT1, CHORDC1,
FBXW2, PURB, NPAT, SMC5, TCF12, FAM13B, OSBP, TRAPPC8, CPLANE1, WDFY3, PTPN11, RLIM, ZZZ3, SORL1, RB1CC1, CEP70, ATM, U2SURP, USP13, DENND11, CDK5RAP2, SBNO1, EPS15, LNPEP, BBX,
FNIP1, CDC42BPA, SPG11, RNF169, USP28, SETX, WNK1, PIKFYVE, FEM1C, FMN1, RNF13, FAM111A, CEP295, DEK, NFIB, TMEM123, LATS1, PBRM1, NOTCH2NLA, ARHGAP42, IFNAR1, NUP153, ZNF518A, ZNF736, RASAL2,
ETAA1, BACH1, SOS1, ZKSCAN8, IL6ST, AASDHPPT, ZFYVE9, GPBP1L1, WDR48, ZNF33A, CTC-325H20.7, CCDC50, FBXL3, SMARCA1, ALMS1, PATJ, POLR2M, CT45A3, ZW10, CHUK, PRKD3, PDS5A, LPP, USP25, C2CD5,
ARL5A, PLEKHA8, SMG1, DESI2, LRRC37A4P, NUP133, MCCC1, DDX17, SLF2, RIMOC1, BTAF1, PCM1, PHF20L1, ITPR2, ARHGAP32, CLOCK, DLAT, DENND4C, PTEN, UBR2, TM9SF3, MGA, SP1, MDN1, STT3A,
ATR, ATAD1, RAP2A, ZNF33B, PPP4R4, PHC3, DOCK4, CCP110, TRAPPC11, BIRC2, MPDZ, PCDHA3, USP54, CILK1, MATR3, NR3C2, RP11-777F6.3, ZNF460, CARNMT1, AC159540.14, BIRC6, ZNF512, PRKCI, CD46, DCUN1D4,
PALS1, MARCHF8, VCPIP1, TFRC, CPEB4, SSR1, NIN, CENPF, ANKRD49, SCYL2, RBM27, DCUN1D1, FCHO2, KLHL15, TET1, TMEM135, RFX3, DLG2, CCSER2, RAB18, RBM26, EIF4A2, GPBP1, FAM20B, CREB1,
PUM2, WWC2, RP11-680E19.2, RICTOR, AP000769.1, PANK3, RASA2, TAF4B, TOMM20, YOD1, RC3H2, DCAF16, HEATR5B, APC, ARL14EP, SP4, B3GALT2, DNAH14, RIF1, HP1BP3, ZNF407, TP53BP1, TMEM248, PAFAH1B2, NIPSNAP2

Transcription factor: ZBTB44 (zinc finger and BTB domain containing 44)
